# cysteinyl-tRNA aminoacylation

Organism: Candidozyma auris
Source: Gene Ontology annotations
Aspect: biological process
Evidence codes: IEA electronic annotation

The process of coupling L-cysteine to cysteinyl-tRNA, catalyzed by cysteinyl-tRNA synthetase. A cysteinyl-tRNA synthetase is a class-I synthetase. The activated amino acid is transferred to the 2'-OH group of a cysteine-accepting tRNA. The 2'-O-aminoacyl-tRNA will ultimately migrate to the 3' position via transesterification.

Genes annotated directly (1):
- CJI97_004208: acts upstream of or within, IEA

Identifier: GO:0006423
Parent terms: is a tRNA aminoacylation for protein translation
